Organism: Danio rerio
Source: Alliance of Genome Resources disease annotations
Evidence codes: IEA electronic annotation

Associated genes (1):
- dicer1 (dicer 1, ribonuclease III): implicated via orthology, IEA based on DICER1 (Hsa)

Disease: multinodular goiter
A goiter characterized by a multinodular enlargement of the thyroid gland.
Identifier: DOID:0050489
Parent terms: is a nodular goiter
